Gene list: GOMF_NUCLEOTIDYLTRANSFERASE_ACTIVITY
Species: Mus musculus
Database: MSigDB 2026.2.Mm, GO molecular function
Description: nucleotidyltransferase activity
Exact source: GO:0016779

Members (115):
Adcy7 Cds1 Cds2 Cgas Cmas Coasy Crcp Crppa Ctu1 Ctu2 Dkc1 Dntt Fhit Ficd Flad1 Fpgt Galt Gars1 Gdpgp1 Gmppb Gphn Kars1 Mocs3 Mtpap Nmnat1
Nmnat2 Nmnat3 Nudt5 Oas1a Oas1c Oas1d Oas1e Oas1f Oas1h Oas2 Oas3 Oasl1 Oasl2 Papola Papolb Papolg Papss1 Papss2 Pcyt1a Pcyt1b Pcyt2 Pnpt1 Pola1 Pola2 Polb
Pold1 Pold3 Pold4 Pole Polg Polg2 Polh Poli Polk Poll Polm Poln Polq Polr1a Polr1b Polr1c Polr1d Polr1h Polr2a Polr2b Polr2c Polr2e Polr2f Polr2h Polr2i
Polr2j Polr2k Polr2l Polr3a Polr3b Polr3h Polr3k Polrmt Prim1 Prim2 Primpol Ptges3 Rev1 Rev3l Rngtt Rtcb Selenoo Tamm41 Tent2 Tent4a Tent4b Tent5a Tent5b Tent5c Tent5d
Tep1 Terc Terf1 Terf2 Tert Thg1l Trnt1 Tut1 Tut4 Tut7 Uap1 Uap1l1 Ugp2 Yrdc Zbtb8os
